# normal growth on EGTA

Organism: Schizosaccharomyces pombe
Source: PomBase single-locus phenotype annotations

A phenotype in which vegetative cell population growth is normal (i.e. indistinguishable from wild type) in a medium containing EGTA.

Genes whose perturbation gives this phenotype (4):
- SPOM_SPBC30B4.09 (uncharacterized protein): SPBC30B4.09delta (deletion, microscopy) PMID:30925937
- smp2 (protein smp2): smp2delta (deletion, microscopy) PMID:30925937
- smp1 (protein Smp1): smp1delta (deletion, microscopy) PMID:30925937
- smp4 (protein Smp4): smp4delta (deletion, microscopy) PMID:30925937

Identifier: FYPO:0006854
Synonyms: normal cell population growth in presence of EGTA; normal cell population growth on EGTA; normal cell population growth on ethylene glycol bis(2-aminoethyl)tetraacetic acid; normal vegetative cell population growth on EGTA
Parent terms: is a normal vegetative cell population growth
